2-HEXYNYL-NECA
Homo sapiens, DGIdb

Targets (4):
- ADORA1 (adenosine A1 receptor): agonist; GuideToPharmacology
- ADORA2B (adenosine A2b receptor): agonist; GuideToPharmacology
- ADORA3 (adenosine A3 receptor): agonist; GuideToPharmacology
- ADORA2A (adenosine A2a receptor): agonist; GuideToPharmacology
